microRNA set: FAM208A
Species: Homo sapiens
Database: miEAA, miRTarBase mature

microRNAs (89):
- hsa-miR-1288-5p
- hsa-miR-16-5p
- hsa-miR-3182
- hsa-miR-4742-3p
- hsa-miR-6883-5p
- hsa-miR-30c-1-3p
- hsa-miR-3671
- hsa-miR-7106-5p
- hsa-miR-4649-3p
- hsa-miR-4684-5p
- hsa-miR-10b-5p
- hsa-miR-548ay-3p
- hsa-miR-10a-5p
- hsa-miR-4692
- hsa-miR-548bb-3p
- hsa-miR-6808-5p
- hsa-miR-4421
- hsa-miR-6086
- hsa-miR-548d-3p
- hsa-miR-607
- hsa-miR-6785-5p
- hsa-miR-3689a-3p
- hsa-miR-4478
- hsa-miR-22-5p
- hsa-miR-7851-3p
- hsa-miR-450a-1-3p
- hsa-miR-3650
- hsa-miR-6799-5p
- hsa-miR-4790-3p
- hsa-miR-548z
- hsa-miR-6511a-5p
- hsa-miR-1273h-5p
- hsa-miR-425-3p
- hsa-miR-660-3p
- hsa-miR-6746-5p
- hsa-miR-3913-5p
- hsa-miR-4722-5p
- hsa-miR-6895-3p
- hsa-miR-6765-5p
- hsa-miR-548at-3p
- hsa-miR-6779-5p
- hsa-miR-3122
- hsa-miR-1304-5p
- hsa-miR-7160-5p
- hsa-miR-6507-3p
- hsa-miR-940
- hsa-miR-6788-5p
- hsa-miR-1910-3p
- hsa-miR-671-3p
- hsa-miR-548h-3p
- hsa-miR-125b-5p
- hsa-miR-4659b-3p
- hsa-miR-6732-3p
- hsa-miR-3689c
- hsa-miR-593-3p
- hsa-miR-1-3p
- hsa-miR-6884-5p
- hsa-miR-5193
- hsa-miR-1827
- hsa-miR-335-3p
- hsa-miR-203a-3p
- hsa-miR-6780a-5p
- hsa-miR-887-5p
- hsa-miR-339-5p
- hsa-miR-5694
- hsa-miR-4659a-3p
- hsa-miR-548ac
- hsa-miR-4514
- hsa-miR-5699-3p
- hsa-miR-1305
- hsa-miR-377-5p
- hsa-miR-6771-5p
- hsa-miR-485-5p
- hsa-miR-149-3p
- hsa-miR-548at-5p
- hsa-miR-3929
- hsa-miR-6893-5p
- hsa-miR-490-3p
- hsa-miR-30c-2-3p
- hsa-miR-3689b-3p
- hsa-miR-4768-3p
- hsa-miR-6513-5p
- hsa-miR-4728-5p
- hsa-miR-6818-3p
- hsa-miR-548c-3p
- hsa-miR-30b-3p
- hsa-miR-383-3p
- hsa-miR-665
- hsa-miR-34a-5p
